Disease: Cryptogenic Infantile Spasms
Species: Homo sapiens
Database: DisGeNET, all sources
UMLS: C0393698
Class: Disease or Syndrome

Score 0.3 or more (6):
POMC, CRH, HSD17B4, TSC1, TSC2, UPB1

Score below 0.1, mostly text-mined (2):
CDKL5, ARX
